Transcription factor: ZNF692 (zinc finger protein 692)
Species: Homo sapiens
Database: ChEA3, GTEx co-expression library
Content: the 300 genes whose expression follows the factor's most closely across GTEx samples

Co-expressed genes (300):
ATG4B, ANKS3, MZF1, INTS11, SNRNP70, PABPN1, THOC1, DPH7, NSUN5P1, KAT2A, LUC7L, MELTF-AS1, TUBGCP6, ZNF767P, CDK5RAP3, RBM6, SH2B1, AFG3L1P, POGZ, SAFB2, AKAP8L, CXXC1, ZNF133, HINFP, CDK10,
ZNF248, INPP5E, GTF3C5, RBM10, PAN2, RING1, DDX56, ZNF875, CAPN10, STX16, COPS7B, PTOV1, RBM4B, HDAC6, PILRB, HAUS5, TSC2, DMAP1, ABCC10, HSF4, CENPT, NEURL4, ING5, EME2, BRF1,
PPP1R3E, AGAP6, CFAP298, ZNF862, PIDD1, PRKRIP1, SPOUT1, RHOT2, ZNF638, RABL2B, CTBP1, L3MBTL1, LINC01089, ZGLP1, NEIL1, LENG8, CBFA2T2, WDR27, PARP6, CLASRP, USP21, SCNN1D, RBCK1, SGSM3, FCSK,
INTS3, ZFTRAF1, SETD4, IFT172, POMT1, ACD, STK36, ANAPC2, DTX3, CDAN1, RBM14, MIB2, ANKZF1, MATCAP1, ZNF177, NPDC1, MAMDC4, ZNF76, VAMP7, PNISR, ZNF789, SEC31B, CCDC154, RBM5, QTRT1,
LEMD2, TRMT2A, CCNL2, CEP164, RIC3, AP1G2, ZNF135, TRA2A, CDRT4, LRRC14, ZNF814, CNOT3, WDR59, ZNF793, NDUFA6-DT, ABCB8, CROCCP3, LUC7L3, CRAMP1, KLHL17, LINC02210, NISCH, TSC1, CUL9, PPP6R2,
NPRL2, SNAPC4, EDC4, VPS28, TTC28-AS1, TRMT1, ZMIZ2, PHC1, ZNF83, SFI1, CCDC57, ZNF334, CCDC24, MTA1, PCED1A, TMEM175, DMTF1, BRAT1, ASIC3, VARS2, MAPK8IP3, CROCC, GRM6, ZNF607, WDR6,
ARHGAP33, SOX12, PLA2G4B, NINL, FAAH, FZR1, ERCC3, RAD52, ANKRD54, OFD1, SMG9, BECN1, SPPL2B, CABIN1, MRNIP, UEVLD, DXO, CATSPER2, ZNF493, ACIN1, DENND6B, C1orf35, FAM193B, ATXN2L, USP20,
PICK1, ZNF444, SLC25A27, NME3, CFAP44, L3MBTL2, C20orf96, MUTYH, ENDOV, LRRC37A3, SUPT7L, CAPRIN2, GAK, KPTN, PIGQ, MICAL3, OSGEP, ZNF780B, GIGYF1, ZFYVE27, PAXX, RABL2A, ANXA7, PPP1R37, PNN,
WDR73, WASHC5, MEN1, IARS2, FBRSL1, APBB3, MAPKBP1, COG7, TIA1, LAS1L, DDX17, UPF3A, U2AF2, CAPN10-DT, RSRP1, SYNE4, ABCD4, NPIPA1, AP4B1, BRICD5, KMT5C, GRIPAP1, CHTF18, TBCD, CLK2,
E4F1, C10orf95-AS1, POLR1HASP, RTEL1, ING4, CELF6, TOP3B, MMGT1, DFFB, GOLGA8A, ARRDC1-AS1, MKRN7P, ZNF775, PAXBP1, LRRC45, RNASEH1, ZNF37BP, HAUS2, AHSA2P, SYMPK, HEMK1, ZSWIM8, INTS1, WDR33, SRSF5,
SUGP1, CCDC159, PHF1, TDRP, ADCK5, CROCCP2, ADCY10P1, ATAD3B, UPF1, ZNF732, HECTD4, DPP7, COQ10B, SMPD4, RBM4, RNASEH2C, FAM153CP, WASH2P, CCS, NPIPB5, TRIM52, RRP7BP, AAAS, FASTK, FBF1,
FLCN, RABL6, CAPZA2, CIAO3, GATD1, UCKL1, METTL3, SLC35E2B, UNK, TMEM120B, INO80E, RGL2, CDK9, PYGO2, PEX6, SUGP2, TELO2, MORN1, AMT, POLR1F, UBN2, FBXO44, LPP-AS2, RECQL, CHKB
